Lnp
Mus musculus, miEAA, miRTarBase mature

microRNAs (5):
mmu-let-7b-5p, mmu-miR-15a-5p, mmu-miR-17-5p, mmu-miR-340-5p, mmu-miR-425-5p
